Organism: Homo sapiens
Source: TFLink, small-scale evidence

Targets (5):
- CCND1 (cyclin D1): inferred by curator [TRRUST]; PMID 29087512, 19814803
- CDKN1A (cyclin dependent kinase inhibitor 1A): inferred by curator [TRRUST]; PMID 29087512, 19814803
- FOXO1 (forkhead box O1): inferred by curator [TRRUST]; PMID 20018851, 29087512
- FOXO3 (forkhead box O3): inferred by curator [TRRUST]; PMID 20018851, 15031210, 29087512
- FOXO4 (forkhead box O4): inferred by curator [TRRUST]; PMID 20018851, 29087512

Transcription factor: TSC22D3 (TSC22 domain family member 3)
